# PMC7338574-Data Sheet 1.docx-0-AKT1 AKT1

Organism: Homo sapiens
Source: Enrichr library Rummagene kinases
Set type: gene sets mined from supplementary tables of open-access papers
Resource: https://rummagene.com/

Genes (16):
- ATRX (ATRX chromatin remodeler)
- BRAF (B-Raf proto-oncogene, serine/threonine kinase)
- ARID1A (AT-rich interaction domain 1A)
- AQP7 (aquaporin 7)
- BRCA2 (BRCA2 DNA repair associated)
- ATR (ATR checkpoint kinase)
- ATP2B3 (ATPase plasma membrane Ca2+ transporting 3)
- AQP7B (aquaporin 7B)
- APC (APC regulator of Wnt signaling pathway)
- ATM (ATM serine/threonine kinase)
- AQP7P3 (aquaporin 7 pseudogene 3)
- ALK (ALK receptor tyrosine kinase)
- BCL2L11 (BCL2 like 11)
- CACNA1C (calcium voltage-gated channel subunit alpha1 C)
- CBFB (core-binding factor subunit beta)
- BRCA1 (BRCA1 DNA repair associated)

Study: PMC7338574
